Organism: Homo sapiens
Source: DisGeNET, all sources
Class: Disease or Syndrome

Score below 0.1, mostly text-mined (56):
- CR2 (complement C3d receptor 2)
- CD27 (CD27 molecule)
- IFNA1 (interferon alpha 1)
- IFNA13 (interferon alpha 13)
- CDR3 (Cerebellar degeneration-related autoantigen-3)
- IFNL3 (interferon lambda 3)
- BCL2 (BCL2 apoptosis regulator)
- MS4A1 (membrane spanning 4-domains A1)
- CXCR3 (C-X-C motif chemokine receptor 3)
- IGHG3 (immunoglobulin heavy constant gamma 3 (G3m marker))
- CXCL10 (C-X-C motif chemokine ligand 10)
- ITGAX (integrin subunit alpha X)
- TNFSF13B (TNF superfamily member 13b)
- KRT20 (keratin 20)
- BCL6 (BCL6 transcription repressor)
- CD40LG (CD40 ligand)
- CD44 (CD44 molecule (IN blood group))
- CLU (clusterin)
- CRYGD (crystallin gamma D)
- FBL (fibrillarin rRNA 2'-O-methyltransferase)
- EXT1 (exostosin glycosyltransferase 1)
- FCGR3B (Fc gamma receptor IIIb)
- FN1 (fibronectin 1)
- HLA-DRB1 (major histocompatibility complex, class II, DR beta 1)
- IFNG (interferon gamma)
- IGH (immunoglobulin heavy locus)
- IL1B (interleukin 1 beta)
- IL6 (interleukin 6)
- IL13 (interleukin 13)
- LAG3 (lymphocyte activating 3)
- MIP (major intrinsic protein of lens fiber)
- NOTCH4 (notch receptor 4)
- PAEP (progestagen associated endometrial protein)
- ABCB1 (ATP binding cassette subfamily B member 1)
- TLR2 (toll like receptor 2)
- TNF (tumor necrosis factor)
- VDR (vitamin D receptor)
- VEGFA (vascular endothelial growth factor A)
- BHLHE40 (basic helix-loop-helix family member e40)
- TNFRSF25 (TNF receptor superfamily member 25)
- CXCL13 (C-X-C motif chemokine ligand 13)
- IGHV4-59 (immunoglobulin heavy variable 4-59)
- IGHV1-69 (immunoglobulin heavy variable 1-69)
- DELEC1 (deleted in esophageal cancer 1)
- GDE1 (glycerophosphodiester phosphodiesterase 1)
- RTEL1 (regulator of telomere elongation helicase 1)
- WDR11 (WD repeat domain 11)
- MPIG6B (megakaryocyte and platelet inhibitory receptor G6b)
- FCRL4 (Fc receptor like 4)
- TSLP (thymic stromal lymphopoietin)
- RBM45 (RNA binding motif protein 45)
- CENPX (centromere protein X)
- SERPINA13P (serpin family A member 13, pseudogene)
- MIR155 (microRNA 155)
- MIR21 (microRNA 21)
- MIR26B (microRNA 26b)

Disease: Mixed cryoglobulinemia
UMLS: C0543697
